Organism: Homo sapiens
Source: Harmonizome dataset DisGeNET Gene-Disease Associations
Set type: disease
Association: gene-disease associations curated from genetic association studies
Measurement: genetic association by data aggregation from genome-wide association and other genetic association studies

Genes (136):
- ACVR1C (activin A receptor type 1C)
- ADAM9 (ADAM metallopeptidase domain 9)
- ADAMTS18 (ADAM metallopeptidase with thrombospondin type 1 motif 18)
- ADAMTS20 (ADAM metallopeptidase with thrombospondin type 1 motif 20)
- ADAMTS8 (ADAM metallopeptidase with thrombospondin type 1 motif 8)
- ALG1 (ALG1 chitobiosyldiphosphodolichol beta-mannosyltransferase)
- ANAPC7 (anaphase promoting complex subunit 7)
- ANXA6 (annexin A6)
- AR (androgen receptor)
- BCL2 (BCL2 apoptosis regulator)
- BRMS1 (BRMS1 transcriptional repressor and anoikis regulator)
- C1QBP (complement C1q binding protein)
- CASP3 (caspase 3)
- CCL19 (C-C motif chemokine ligand 19)
- CCL2 (C-C motif chemokine ligand 2)
- CCND1 (cyclin D1)
- CCR5 (C-C motif chemokine receptor 5)
- CD74 (CD74 molecule)
- CDH1 (cadherin 1)
- CDK20 (cyclin dependent kinase 20)
- CDK4 (cyclin dependent kinase 4)
- CDKL1 (cyclin dependent kinase like 1)
- CDKN2A (cyclin dependent kinase inhibitor 2A)
- CENPK (centromere protein K)
- CKAP4 (cytoskeleton associated protein 4)
- COL5A1 (collagen type V alpha 1 chain)
- CST6 (cystatin E/M)
- CXCR1 (C-X-C motif chemokine receptor 1)
- CYP17A1 (cytochrome P450 family 17 subfamily A member 1)
- CYP1A1 (cytochrome P450 family 1 subfamily A member 1)
- DAXX (death domain associated protein)
- DCN (decorin)
- DDX5 (DEAD-box helicase 5)
- DHCR24 (24-dehydrocholesterol reductase)
- DNMT1 (DNA methyltransferase 1)
- EDIL3 (EGF like and discoidin domains 3)
- EGFR (epidermal growth factor receptor)
- EIF4E (eukaryotic translation initiation factor 4E)
- ERBB2 (erb-b2 receptor tyrosine kinase 2)
- ESR1 (estrogen receptor 1)
- ESR2 (estrogen receptor 2)
- ETS1 (ETS proto-oncogene 1, transcription factor)
- FBL (fibrillarin rRNA 2'-O-methyltransferase)
- FGF1 (fibroblast growth factor 1)
- FGFR4 (fibroblast growth factor receptor 4)
- FKBP4 (FKBP prolyl isomerase 4)
- FLNA (filamin A)
- FOSL1 (FOS like 1, AP-1 transcription factor subunit)
- FST (follistatin)
- GATAD2B (GATA zinc finger domain containing 2B)
- GJA1 (gap junction protein alpha 1)
- GOLPH3 (golgi phosphoprotein 3)
- GTF2H4 (general transcription factor IIH subunit 4)
- HDAC2 (histone deacetylase 2)
- HIC1 (HIC ZBTB transcriptional repressor 1)
- HMGA2 (high mobility group AT-hook 2)
- IARS1 (isoleucyl-tRNA synthetase 1)
- IFNG (interferon gamma)
- IGF2 (insulin like growth factor 2)
- IGF2BP1 (insulin like growth factor 2 mRNA binding protein 1)
- IL10 (interleukin 10)
- IL6 (interleukin 6)
- ING1 (inhibitor of growth family member 1)
- INHBA (inhibin subunit beta A)
- KHDRBS1 (KH RNA binding domain containing, signal transduction associated 1)
- KIT (KIT proto-oncogene, receptor tyrosine kinase)
- KLK10 (kallikrein related peptidase 10)
- KRT14 (keratin 14)
- LASP1 (LIM and SH3 protein 1)
- LMNA (lamin A/C)
- LTB (lymphotoxin beta)
- MED12 (mediator complex subunit 12)
- MGMT (O-6-methylguanine-DNA methyltransferase)
- MMP11 (matrix metallopeptidase 11)
- MMP13 (matrix metallopeptidase 13)
- MMP2 (matrix metallopeptidase 2)
- MMP9 (matrix metallopeptidase 9)
- MSN (moesin)
- MSTN (myostatin)
- MT1A (metallothionein 1A)
- MT1B (metallothionein 1B)
- MT1E (metallothionein 1E)
- MT1F (metallothionein 1F)
- MT1G (metallothionein 1G)
- MT1H (metallothionein 1H)
- MT1M (metallothionein 1M)
- MT1X (metallothionein 1X)
- MTNR1A (melatonin receptor 1A)
- MTUS1 (microtubule associated scaffold protein 1)
- MYC (MYC proto-oncogene, bHLH transcription factor)
- MYD88 (MYD88 innate immune signal transduction adaptor)
- NAA10 (N-alpha-acetyltransferase 10, NatA catalytic subunit)
- NF1 (neurofibromin 1)
- NFKB2 (nuclear factor kappa B subunit 2)
- NUP43 (nucleoporin 43)
- PCNA (proliferating cell nuclear antigen)
- PELP1 (proline, glutamate and leucine rich protein 1)
- PGR (progesterone receptor)
- POLB (DNA polymerase beta)
- POLD3 (DNA polymerase delta 3, accessory subunit)
- PPP1R8 (protein phosphatase 1 regulatory subunit 8)
- PRAME (PRAME nuclear receptor transcriptional regulator)
- PRLR (prolactin receptor)
- PSIP1 (PC4 and SRSF1 interacting protein 1)
- PSMC6 (proteasome 26S subunit, ATPase 6)
- PTEN (phosphatase and tensin homolog)
- RAB40B (RAB40B, member RAS oncogene family)
- RARA (retinoic acid receptor alpha)
- RASSF1 (Ras association domain family member 1)
- RB1 (RB transcriptional corepressor 1)
- RHEB (Ras homolog, mTORC1 binding)
- RPE65 (retinoid isomerohydrolase RPE65)
- RUNX3 (RUNX family transcription factor 3)
- S100A6 (S100 calcium binding protein A6)
- SAT2 (spermidine/spermine N1-acetyltransferase family member 2)
- SCGB1D2 (secretoglobin family 1D member 2)
- SCIN (scinderin)
- SLC5A5 (solute carrier family 5 member 5)
- SPATA18 (spermatogenesis associated 18)
- STEAP1 (STEAP family member 1)
- STS (steroid sulfatase)
- TERT (telomerase reverse transcriptase)
- TLR4 (toll like receptor 4)
- TMPO (thymopoietin)
- TP53 (tumor protein p53)
- TP63 (tumor protein p63)
- TRIM23 (tripartite motif containing 23)
- TWIST1 (twist family bHLH transcription factor 1)
- UVRAG (UV radiation resistance associated)
- VDR (vitamin D receptor)
- VEGFA (vascular endothelial growth factor A)
- WNT2 (Wnt family member 2)
- WNT4 (Wnt family member 4)
- WNT7B (Wnt family member 7B)
- ZNF398 (zinc finger protein 398)
- ZNF410 (zinc finger protein 410)

Gene list: Fibroadenoma
Link: https://www.disgenet.org/browser/0/1/0/C0206650
